L-cystine transport
Canis lupus familiaris, Gene Ontology annotations

The directed movement of L-cystine (also known as dicysteine) into, out of or within a cell, or between cells, by means of some agent such as a transporter or pore.

Identifier: GO:0015811
Parent terms: is a sulfur amino acid transport; is a neutral amino acid transport; is a L-amino acid transport; is a modified amino acid transport
Aspect: biological process
Evidence codes: IBA biological aspect of ancestor; IEA electronic annotation

Genes annotated directly (1):
- SLC7A9 (solute carrier family 7 member 9): involved in, IBA; IEA

Genes annotated directly: involved in, IEA (4):
SLC1A4, SLC3A1, CTNS, SLC7A11
